Organism: Xenopus laevis
Source: Gene Ontology annotations
Aspect: biological process
Evidence codes: IEA electronic annotation

Genes annotated directly (1):
- gtpbp3.S (GTP binding protein 3, mitochondrial S homeolog): acts upstream of or within, IEA

Further genes annotated to more specific terms (1):
- trmt5.L (tRNA methyltransferase 5 L homeolog)

GO term: mitochondrial tRNA modification
The covalent alteration of one or more nucleotides within a mitochondrial tRNA molecule to produce a mitochondrial tRNA molecule with a sequence that differs from that coded genetically.
Identifier: GO:0070900
Parent terms: is a tRNA modification; is a mitochondrial tRNA processing; is a mitochondrial RNA modification
Child terms with annotated genes: mitochondrial tRNA methylation (1)
